stereocilium shaft
Mus musculus, Gene Ontology annotations

The shaft comprises the majority of the length of the stereocilium. This region is notable for the extreme stability of actin filaments, which are highly crosslinked into a parallel bundle.

Identifier: GO:0120043
Parent terms: is a cellular anatomical structure; part of stereocilium
Aspect: cellular component
Evidence codes: IBA biological aspect of ancestor; IDA direct assay

Genes annotated directly (3):
- Triobp (TRIO and F-actin binding protein): located in, IDA (part of auditory hair cell) PMID:20510926
- Fchsd2 (FCH and double SH3 domains 2): located in, IDA PMID:23437151
- Grxcr2 (glutaredoxin, cysteine rich 2): is active in, IBA | located in, IDA (part of auditory hair cell) PMID:30380417
